GO term: sodium ion transmembrane transport
Species: Rattus norvegicus
Database: Gene Ontology annotations
Description: A process in which a sodium ion is transported from one side of a membrane to the other by means of some agent such as a transporter or pore.
Identifier: GO:0035725
Synonyms: sodium ion membrane transport
Parent terms: is a sodium ion transport; is a monoatomic cation transmembrane transport
Child terms with annotated genes: sodium ion export across plasma membrane (15); sodium ion import across plasma membrane (24)
Aspect: biological process
Evidence codes: IBA biological aspect of ancestor; IDA direct assay; IEA electronic annotation; IMP mutant phenotype; ISO sequence orthology; ISS sequence or structural similarity

Genes annotated directly (23):
- Asic1 (acid sensing ion channel subunit 1): involved in, ISS; IBA; IEA; ISO
- Asic2 (acid sensing ion channel subunit 2): involved in, IDA PMID:9368048; IBA
- Asic5 (acid sensing ion channel subunit family member 5): acts upstream of or within, ISO | involved in, IBA
- Cftr (CF transmembrane conductance regulator): involved in, IMP PMID:31942562
- Grin1 (glutamate ionotropic receptor NMDA type subunit 1): involved in, ISS; ISO
- Kcnk1 (potassium two pore domain channel subfamily K member 1): involved in, ISS; IEA; ISO
- Kcnq2 (potassium voltage-gated channel subfamily Q member 2): acts upstream of or within, ISO
- Nalcn (sodium leak channel, non-selective): involved in, ISS; IEA; ISO
- Scn2a (sodium voltage-gated channel alpha subunit 2): involved in, IDA PMID:28029095; IBA; ISO
- Scn4a (sodium voltage-gated channel alpha subunit 4): involved in, IDA PMID:16303569; ISS; IBA; ISO
- Scn4b (sodium voltage-gated channel beta subunit 4): acts upstream of or within, ISO | involved in, ISO
- Scn5a (sodium voltage-gated channel alpha subunit 5): involved in, IMP PMID:12562928; ISS; IBA; ISO
- Scnn1a (sodium channel epithelial 1 subunit alpha): involved in, ISS; IBA; ISO
- Slc12a1 (solute carrier family 12 member 1): involved in, IBA; IEA
- Slc12a2 (solute carrier family 12 member 2): involved in, IBA; IEA
- Slc12a3 (solute carrier family 12 member 3): involved in, IDA PMID:16275913; IBA; ISO
- Slc4a9 (solute carrier family 4 member 9): involved in, IDA PMID:12225984
- Slc8a2 (solute carrier family 8 member A2): involved in, IDA (occurs in plasma membrane) PMID:8021246; IBA; ISO
- Slc8b1 (solute carrier family 8 member B1): acts upstream of or within, ISO
- Slc9a2 (solute carrier family 9 member A2): involved in, IDA PMID:8244989
- Slc9a5 (solute carrier family 9 member A5): involved in, IDA PMID:9933642; IEA; ISO
- Slc9a8 (solute carrier family 9 member A8): involved in, IDA PMID:18209477; ISO
- Slc9a9 (solute carrier family 9 member A9): involved in, ISS; IEA; ISO

Genes annotated directly: involved in, IEA (61):
Cacna1g, Cacna1h, Cacna1i, Chp1, Chp2, Cnnm4, Kcnk3, Kcnk9, Mcoln1, Mcoln3, Naglt1, P2rx7, Scn2b, Slc13a1, Slc13a2, Slc13a3, Slc13a4, Slc13a5, Slc17a1, Slc17a2, Slc17a3, Slc17a4, Slc17a6, Slc17a7, Slc17a8,
Slc1a1, Slc1a2, Slc1a3, Slc1a6, Slc1a7, Slc20a1, Slc20a2, Slc23a1, Slc24a5, Slc28a3, Slc34a2, Slc34a3, Slc38a1, Slc38a2, Slc38a4, Slc38a5, Slc41a1, Slc41a3, Slc4a10, Slc4a11, Slc4a5, Slc4a7, Slc5a10, Slc5a11, Slc5a3,
Slc5a4, Slc5a4b, Slc5a5, Slc5a8, Slc5a9, Slc9a7, Slc9b2, Tmem43, Tmem65, Trpm5, Trpv3

Genes annotated directly: involved in, IEA; ISO (10):
Ano6, Atp1a2, Atp1b1, Nalf1, Pkd2l1, Slc24a4, Slc4a8, Stk39, Tpcn2, Wnk4

Genes annotated directly: involved in, IBA; ISO (8):
- Hcn3 (hyperpolarization-activated cyclic nucleotide-gated potassium channel 3)
- Hcn4 (hyperpolarization activated cyclic nucleotide-gated potassium channel 4)
- Scn11a (sodium voltage-gated channel alpha subunit 11)
- Scn1b (sodium voltage-gated channel beta subunit 1)
- Scnn1b (sodium channel epithelial 1 subunit beta)
- Scnn1g (sodium channel epithelial 1 subunit gamma)
- Slc8a1 (solute carrier family 8 member A1)
- Unc80 (unc-80 subunit of NALCN channel complex)

Genes annotated directly: involved in, ISO (12):
- Slc24a2 (solute carrier family 24 member 2)
- Slc24a3 (solute carrier family 24 member 3)
- Osr1 (odd-skipped related transcription factor 1)
- Atp1b3 (ATPase Na+/K+ transporting subunit beta 3)
- Slc24a1 (solute carrier family 24 member 1)
- Atp1a1 (ATPase Na+/K+ transporting subunit alpha 1)
- Unc79 (unc-79 subunit of NALCN channel complex)
- Slc4a4 (solute carrier family 4 member 4)
- Atp1a4 (ATPase Na+/K+ transporting subunit alpha 4)
- Grin2a (glutamate ionotropic receptor NMDA type subunit 2A)
- Wnk1 (WNK lysine deficient protein kinase 1)
- Tpcn1 (two pore segment channel 1)

Genes annotated directly: involved in, IBA (26):
- Slc6a4 (solute carrier family 6 member 4)
- Asic3 (acid sensing ion channel subunit 3)
- Asic4 (acid sensing ion channel subunit family member 4)
- Slc6a20a (solute carrier family 6 member 20a)
- Slc6a13 (solute carrier family 6 member 13)
- Scn1a (sodium voltage-gated channel alpha subunit 1)
- Slc6a9 (solute carrier family 6 member 9)
- Slc6a16 (solute carrier family 6, member 16)
- Scn3a (sodium voltage-gated channel alpha subunit 3)
- Slc6a15 (solute carrier family 6 member 15)
- Scn9a (sodium voltage-gated channel alpha subunit 9)
- Slc6a11 (solute carrier family 6 member 11)
- Slc6a20b (solute carrier family 6 member 20b)
- Slc6a3 (solute carrier family 6 member 3)
- Slc6a8 (solute carrier family 6 member 8)
- Slc6a18 (solute carrier family 6 member 18)
- Scn7a (sodium voltage-gated channel alpha subunit 7)
- Slc6a2 (solute carrier family 6 member 2)
- Scn8a (sodium voltage-gated channel alpha subunit 8)
- Slc6a6 (solute carrier family 6 member 6)
- Slc6a5 (solute carrier family 6 member 5)
- Slc6a1 (solute carrier family 6 member 1)
- Slc6a7 (solute carrier family 6 member 7)
- Slc6a17 (solute carrier family 6 member 17)
- Slc6a19 (solute carrier family 6 member 19)
- Slc6a12 (solute carrier family 6 member 12)

Genes annotated directly: involved in, IBA; IEA; ISO (5):
- Hcn1 (hyperpolarization-activated cyclic nucleotide-gated potassium channel 1)
- Hcn2 (hyperpolarization activated cyclic nucleotide gated potassium and sodium channel 2)
- Scn10a (sodium voltage-gated channel alpha subunit 10)
- Scn3b (sodium voltage-gated channel beta subunit 3)
- Slc8a3 (solute carrier family 8 member A3)

Further genes annotated to more specific terms (18):
Atp12a Atp1a3 Atp1b2 Atp4a Atp4b Fxyd2 Nppa Slc34a1 Slc5a1 Slc5a2 Slc5a6 Slc9a1 Slc9a3 Slc9a4 Slc9a6 Slc9c1 Slc9c2 Trpm4
